Organism: Homo sapiens
Source: miEAA, miRTarBase mature

microRNAs (47):
hsa-miR-1273h-5p, hsa-miR-1324, hsa-miR-149-3p, hsa-miR-15a-3p, hsa-miR-1908-5p, hsa-miR-1910-5p, hsa-miR-200c-3p, hsa-miR-24-3p, hsa-miR-30a-3p, hsa-miR-30b-3p, hsa-miR-30c-1-3p, hsa-miR-30c-2-3p, hsa-miR-30d-3p, hsa-miR-30e-3p, hsa-miR-31-5p, hsa-miR-3122, hsa-miR-3176, hsa-miR-3190-5p, hsa-miR-3689a-3p, hsa-miR-3689b-3p, hsa-miR-3689c, hsa-miR-383-3p, hsa-miR-3913-5p, hsa-miR-3922-3p, hsa-miR-4284,
hsa-miR-450a-1-3p, hsa-miR-455-3p, hsa-miR-4728-5p, hsa-miR-4743-5p, hsa-miR-497-3p, hsa-miR-500a-5p, hsa-miR-501-5p, hsa-miR-548as-3p, hsa-miR-564, hsa-miR-6513-5p, hsa-miR-663a, hsa-miR-6776-3p, hsa-miR-6779-5p, hsa-miR-6780a-5p, hsa-miR-6785-5p, hsa-miR-6787-5p, hsa-miR-6788-5p, hsa-miR-6799-5p, hsa-miR-6883-5p, hsa-miR-7106-5p, hsa-miR-7977, hsa-miR-887-5p

microRNA set: SLC1A2
